Relations of Homo sapiens HAND2 in MSigDB transcription factor motif sets, through Pathway Commons

HAND2 has its expression controlled by CEBPA; FOXA1; FOXD3; FOXF2; FOXJ1; FOXJ2; FOXL1; FOXO4; GTF2A1; GTF2A2; PAX4; TBP; TEAD1.